Organism: Homo sapiens
Source: Enrichr library Rummagene signatures
Set type: gene sets mined from supplementary tables of open-access papers
Resource: https://rummagene.com/

Labelled up (80):
NLGN2, CCDC71, GDPD5, TCFL5, ARF5, TGIF2, GATA4, SRSF1, ZKSCAN8, MCL1, LMO4, ILF3, ARHGAP26, ZHX2, PRSS8, PCBP4, TLN2, ATXN7, DCAF11, ZMIZ2, TP53INP1, CDX2, BAIAP2, KPNA1, R3HDM2,
GPD1, SSR2, ZNF740, RMND5A, CDC42SE1, CCDC13, AKIRIN1, TANC2, KDM5B, JADE2, TMEM35A, EZR, TRMT9B, AFF1, CSNK1G1, XRN1, BRD4, SMG5, TMCO2, KANK4, PHC2, SLC26A6, GRIA2, SNX18, EDA,
RXRB, XPR1, SLC35F1, DESI2, PSME1, ZNRF3, ATP11B, CDIP1, BMP1, HS2ST1, KCTD15, CALM1, TIRAP, ATP4A, ESS2, FBXL19, RNF4, PGAP3, IRF2, ZNF385A, SMIM11, ZBTB43, SMAD7, BLCAP, CCNL2,
EFNA5, ONECUT2, SCN1A, SEMA4F, CALCR

Gene set: PMC2896697-425939.f1.xls-UP-hsa-mir-1289-1
Study: PMC2896697
